CASC5
Homo sapiens, Harmonizome dataset NURSA Protein-Protein Interactions

cancer susceptibility candidate 5. The protein encoded by this gene is a component of the multiprotein assembly that is required for creation of kinetochore-microtubule attachments and chromosome segregation. The encoded protein functions as a scaffold for proteins that influence the spindle assembly checkpoint during the eukaryotic cell cycle and it interacts with at least five different kinetochore proteins and two checkpoint kinases. In adults, this gene is predominantly expressed in normal testes, various cancer cell lines and primary tumors from other tissues and is ubiquitously expressed in fetal tissues. This gene was originally identified as a fusion partner with the mixed-lineage leukemia (MLL) gene in t(11;15)(q23;q14). Mutations in this gene cause autosomal recessive primary microcephaly-4 (MCPH4). Alternative splicing results in multiple transcript variants encoding different isoforms. Additional splice variants have been described but their biological validity has not been confirmed. [provided by RefSeq, Jan 2013] (NCBI Entrez Gene Database, 57082)

Link: http://www.ncbi.nlm.nih.gov/gene/57082
Set type: interacting protein
Association: protein-protein associations by co-occurrence of proteins in complexes recovered using IP-MS
Measurement: protein complex by immuno-precipitation followed by mass spectrometry

Genes (2):
- HECTD3 (HECT domain E3 ubiquitin protein ligase 3)
- EIF3C (eukaryotic translation initiation factor 3 subunit C)
